Organism: Gallus gallus
Source: Gene Ontology annotations
Aspect: cellular component
Evidence codes: IBA biological aspect of ancestor; IEA electronic annotation

Genes annotated directly (1):
- CLCN7: part of, IBA; IEA

Genes annotated directly: part of, IEA (8):
ANO6, BEST1, CFTR, GABRA4, GABRB3, GABRG2, TTYH1, TTYH3

Further genes annotated to more specific terms (3):
GLRA1, GLRA3, GLRB

GO term: chloride channel complex
An ion channel complex through which chloride ions pass.
Identifier: GO:0034707
Parent terms: is a monoatomic ion channel complex
Child terms with annotated genes: glycine-gated chloride channel complex (3)
